# autosomal recessive Segawa syndrome

Organism: Rattus norvegicus
Source: Alliance of Genome Resources disease annotations
Evidence codes: IEA electronic annotation

A dystonia that is characterized by onset in infancy of dopa-responsive dystonia and that has material basis in homozygous or compound heterozygous mutation in the tyrosine hydroxylase gene (TH) on chromosome 11p15.

Associated genes (1):
- Th (tyrosine hydroxylase): implicated via orthology, IEA based on TH (Hsa), Th (Mmu)

Identifier: DOID:0051059
Synonyms: autosomal recessive DOPA-responsive dystonia; Dystonia, Dopa-Responsive, With Or Without Hyperphenylalaninemia, Autosomal Recessive; infantile parkinsonism, autosomal recessive; Segawa Syndrome, Autosomal Recessive; TH-deficient dopa-responsive dystonia; TH-deficient DRD
Parent terms: is a autosomal recessive disease; is a dystonia
